Disease: classic dopamine transporter deficiency syndrome
Species: Homo sapiens
Database: Alliance of Genome Resources disease annotations
Description: A dopamine transporter deficiency syndrome characterized by infantile onset of chorea, dystonia, ballismus, and orolingual dyskinesia followed by progressive parkinsonism-dystonia that has material basis in homozygous or compound heterozygous mutation in the SLC6A3 gene on chromosome 5p15.33. Another distinct feature is an elevated homovanillic acid to hydroxyindoleacetic acid ratio in cerebrospinal fluid.
Identifier: DOID:0070489
Synonyms: classic DTDS; infantile parkinsonism-dystonia 1; PKDYS1
Parent terms: is a autosomal recessive disease; is a dopamine transporter deficiency syndrome
Evidence codes: IAGP association of genotype and phenotype; IEA electronic annotation

Associated genes (2):
- SLC6A2 (solute carrier family 6 member 2): implicated via orthology, IEA based on DAT (Dme)
- SLC6A3 (solute carrier family 6 member 3): implicated via orthology, IEA based on DAT (Dme) | implicated, IAGP
